# Degradation of AXIN

Organism: Homo sapiens
Source: Harmonizome dataset Reactome Pathways 2024
Set type: pathway
Association: protein-pathway associations from curated pathways
Measurement: association by literature curation

Genes (42):
ADRM1, AXIN1, AXIN2, PSMA1, PSMA2, PSMA3, PSMA4, PSMA5, PSMA6, PSMA7, PSMB1, PSMB2, PSMB3, PSMB4, PSMB5, PSMB6, PSMB7, PSMC1, PSMC2, PSMC3, PSMC4, PSMC5, PSMC6, PSMD1, PSMD11,
PSMD12, PSMD13, PSMD14, PSMD2, PSMD3, PSMD6, PSMD7, PSMD8, RNF146, RPS27A, SEM1, SMURF2, TNKS, TNKS2, UBA52, UBB, UBC

Link: https://reactome.org/PathwayBrowser/#/R-HSA-4641257
